Organism: Gallus gallus
Source: Gene Ontology annotations
Aspect: cellular component
Evidence codes: IBA biological aspect of ancestor; IEA electronic annotation; ISS sequence or structural similarity

Genes annotated directly (3):
- NUDT21 (nudix hydrolase 21): part of, IEA
- CPSF2: part of, IEA; IBA
- CSNK1A1 (casein kinase 1 alpha 1): colocalizes with, ISS

Genes annotated directly: part of, IBA (4):
SSU72, FIP1L1, CPSF6, FIP1L1L

Genes annotated directly: part of, IBA; IEA (6):
CPSF7, CPSF4, CSTF2, A0A8V1AMD1, CPSF3, WDR33

GO term: mRNA cleavage and polyadenylation specificity factor complex
A multisubunit complex that binds to the canonical AAUAAA hexamer and to U-rich upstream sequence elements on the pre-mRNA, thereby stimulating the otherwise weakly active and nonspecific polymerase to elongate efficiently RNAs containing a poly(A) signal.
Identifier: GO:0005847
Parent terms: is a mRNA cleavage factor complex
